CORUM
Organism: Homo sapiens
Source: Enrichr
Each entry lists subunits of a protein complex or assembly.

## (E.F.G) complex (human)
Genes: LOC100130932, SNRPF, SNRPE

## 20S methylosome and RG-containing Sm protein complex (human)
Genes: SNRPD3, SNRPD2, CLNS1A, PRMT5, LOC100129492, SNRPB

## 20S methylosome-SmD complex (human)
Genes: SNRPD3, CLNS1A, PRMT5, LOC100129492

## 20S methyltransferase core complex (human)
Genes: CLNS1A, PRMT5

## 2AR-mGluR2 complex (human)
Genes: GRIA2, ADRA2A

## 53BP1-containing complex (human)
Genes: XRCC5, XRCC6, RPA2, TP53BP1, RPA1

## 5S-DNA-TFIIIA-TFIIIC2 subcomplex (human)
Genes: GTF3C2, GTF3C3, GTF3C4, GTF3C5, GTF3A, GTF3C1

## 60S APC containing complex (human)
Genes: TUBA1C, TUBA1B, APC, IQGAP1, TUBA1A, TUBG2, TUBG1

## 6S methyltransferase and RG-containing Sm proteins complex (human)
Genes: LOC100130932, SNRPD3, SNRPD2, CLNS1A, SNRPF, LOC100129492, SNRPE, SNRPB

## 6S methyltransferase complex (human)
Genes: SNRPD3, CLNS1A, LOC100129492

## 9-1-1 complex (human)
Genes: HUS1, RAD1, RAD9A

## ABIN2-NFKB1-MAP3K8 complex (human)
Genes: TNIP2, NFKB1, MAP3K8

## ACT homodimer complex (human)
Genes: FHL5

## ACT-CREB complex (human)
Genes: CREB1, FHL5

## ADAR1-CDK2 complex (human)
Genes: CDK2, ADAR

## ADRB2 homodimer complex (human)
Genes: ADRB2

## AGO2-FXR1-TNF(alpha)ARE-RNP complex (human)
Genes: FXR1, AGO2

## AGPS-GNPAT complex (human)
Genes: AGPS, GNPAT

## AIF-CYPA-DNA complex (human)
Genes: AIFM1, LOC439953

## AKAP250-PKA-PDE4D complex (human)
Genes: PRKACG, AKAP12, PDE4D, PRKACB, PRKACA

## AMY-1-S-AKAP84-RII-beta complex (human)
Genes: AKAP1, MYCBP, PRKAR2B

## ANCO1-HDAC3  complex (human)
Genes: HDAC3, LOC100128265

## AP1 adaptor complex (human)
Genes: AP1G1, AP1G2, AP1S1, LOC653653, AP1S3, AP1B1, AP1M1, AP1M2

## AP1G1-PACS1-FURIN complex (human)
Genes: AP1G1, FURIN, PACS1

## AP3 adapter complex (human)
Genes: AP3M2, AP3S1, AP3D1, AP3B2, AP3B1, AP3S2, AP3M1

## AP4 adaptor complex (human)
Genes: AP4M1, AP4E1, AP4B1, AP4S1

## APC-Axin-1-beta-catenin complex (human)
Genes: APC, CTNNB1, AXIN1

## APLG1-Rababtin5 complex (human)
Genes: AP1G1, RABEP1, RABEP2

## APP-FE65-LRP complex (human)
Genes: APP, LRP1, APBB1

## APP-TIMM23 complex (human)
Genes: APP, TIMM23

## APP-TOMM40 complex (human)
Genes: APP, TOMM40

## AR coactivator complex (human)
Genes: CLNS1A, PRMT5, WDR77

## AR-AKT-APPL complex (human)
Genes: AR, AKT1, APPL1

## ARD1-NATH complex (human)
Genes: NAA15, TRIM23

## ARF-Mule complex (human)
Genes: CDKN2A, LOC440577, HUWE1

## ARNT-HIF1A complex (human)
Genes: ARNT, HIF1A

## ASCOM complex (human)
Genes: KMT2D, KMT2C, NCOA6, RBBP5, ASH2L, TUBB, TUBA4A

## ASF1-histone containing complex (human)
Genes: CHAF1B, CHEK2, H3C10, ASF1A, NASP, LOC344328, ASF1B

## ASF1-interacting protein complex (human)
Genes: CHAF1A, CHAF1B, H3C10, ASF1A, HIRA, ASF1B

## ASPP1-SAM68 complex (human)
Genes: KHDRBS1, PPP1R13B

